PD182316
Homo sapiens, Probes & Drugs

Targets (16):
- GABRA1 (gamma-aminobutyric acid type A receptor subunit alpha1): biochemical pActivity 6.66
- GABRA2 (gamma-aminobutyric acid type A receptor subunit alpha2): biochemical pActivity 6.66
- GABRA3 (gamma-aminobutyric acid type A receptor subunit alpha3): biochemical pActivity 6.66
- GABRA4 (gamma-aminobutyric acid type A receptor subunit alpha4): biochemical pActivity 6.66
- GABRA5 (gamma-aminobutyric acid type A receptor subunit alpha5): biochemical pActivity 6.66
- GABRA6 (gamma-aminobutyric acid type A receptor subunit alpha6): biochemical pActivity 6.66
- GABRB1 (gamma-aminobutyric acid type A receptor subunit beta1): biochemical pActivity 6.66
- GABRB2 (gamma-aminobutyric acid type A receptor subunit beta2): biochemical pActivity 6.66
- GABRB3 (gamma-aminobutyric acid type A receptor subunit beta3): biochemical pActivity 6.66
- GABRD (gamma-aminobutyric acid type A receptor subunit delta): biochemical pActivity 6.66
- GABRE (gamma-aminobutyric acid type A receptor subunit epsilon): biochemical pActivity 6.66
- GABRG1 (gamma-aminobutyric acid type A receptor subunit gamma1): biochemical pActivity 6.66
- GABRG2 (gamma-aminobutyric acid type A receptor subunit gamma2): biochemical pActivity 6.66
- GABRG3 (gamma-aminobutyric acid type A receptor subunit gamma3): biochemical pActivity 6.66
- GABRP (gamma-aminobutyric acid type A receptor subunit pi): biochemical pActivity 6.66
- GABRQ (gamma-aminobutyric acid type A receptor subunit theta): biochemical pActivity 6.66
